Organism: Xenopus tropicalis
Source: Gene Ontology annotations
Aspect: molecular function
Evidence codes: ISS sequence or structural similarity

Genes annotated directly (1):
- foxc2 (forkhead box C2): enables, ISS

Further genes annotated to more specific terms (117):
znf250, mecom, LOC116406478, LOC101733844, LOC100488129, zfat, nfyb, atf5, LOC116406510, znf750, tfcp2, rbpj, znf276, znf770, LOC100490559, bix1.2, LOC108644777, sox2, tfap2b, alx4, LOC108644467, elf3, tfap2e, ddit3, sox21,
foxh1, znf341, LOC108648858, bix1.4, usf3, rreb1, sox15, gcm1, LOC105945406, tfcp2l1, znf350, LOC100493189, LOC108644830, LOC101732411, LOC116409531, e4f1, tfap2d, znf852, znf423, LOC101732603, LOC101731620, nr1h4, gcm2, LOC101732003, znf407,
LOC100488817, LOC108644828, bix1.5, sox11, grhl1, LOC101731414, gmeb1, atf4, tcf21, LOC116407568, plag1, sox12, LOC100488006, LOC100487471, ubp1, ehf, bix1, meis2, bix1.6, prdm16, LOC105945412, LOC100487959, LOC101732880, LOC101732321, znf554,
LOC116406487, meis1, nyap2, irf4, sox14, LOC100498439, LOC105945439, znf329, sox1, MGC146893, LOC116407977, LOC108648782, tfap2c, gabpa, ctcf, LOC101730373, LOC101731727, foxo1, prdm5, sox30, LOC116411615, sox4, sox7, LOC100487805, LOC101732149,
LOC108647837, gmeb2, sox17a, sox17b, tfap2a, LOC101733951, grhl3, pbx3, atf5.2, zbtb17, sox3, vegfd, sox18, smad2, pbx2, usf1, LOC100491743

GO term: DNA-binding transcription activator activity
A DNA-binding transcription factor activity that activates or increases transcription of specific gene sets.
Identifier: GO:0001216
Parent terms: is a DNA-binding transcription factor activity
Child terms with annotated genes: DNA-binding transcription activator activity, RNA polymerase II-specific (117)
